hippocampus (cortex Ammonis)
Mus musculus (genes given as human orthologs), Harmonizome dataset Allen Brain Atlas Adult Mouse Brain Tissue Gene Expression Profiles

Set type: tissue
Association: gene-tissue associations by differential expression of gene across tissues
Measurement: gene expression by in situ hybridization

High expression (317):
SLC9A2, SPINK8, ARL15, PKP2, TOMM34, DOCK4, CTTN, ARHGEF26, RCHY1, AK4, NSMCE3, ARPC5, KLK8, STIM2, FIBCD1, SEMA3E, CHRD, GPR161, SSTR4, SH3RF1, PRKAG2, FAAH, SLC36A2, CSTF2T, LRRN2,
ZER1, PTPRG, FOXG1, KSR1, ARHGAP39, RBM22, IQGAP2, LPL, SIPA1L3, RGS14, SEPTIN9, CNIH2, RAB3IP, ERN2, ELFN2, ZDHHC23, GNPTAB, FLAD1, NMT1, PRRC1, GRIN2A, GABRB3, PTP4A2, EFNA3, KPNA3,
BRAF, NEUROD6, TGFB2, ELK1, TNRC6C, ENTREP2, RAB8B, PLXNA1, ARHGEF25, KIF1C, GABRA2, NR4A3, PCDH20, CNKSR2, DYRK2, RPL22, CAMK1D, CCBE1, KCNJ6, RAPGEF2, ZNF277, SNX2, CLOCK, COQ8A, CACNG8,
LATS2, ARF3, SFMBT1, EHD3, PORCN, SLC4A7, MRPL11, ACTR3, SLC26A4, DLAT, FYN, SHISA6, ABI1, DHX33, MATN2, SH3BP5, ADCY9, PFN1, BORCS5, RNF182, NUMBL, KIAA1191, ZRANB3, SERTM1, NRP1,
IL1R1, ZEB2, GALNT17, FKBP8, IPO11, ATP6V1D, DDHD2, EPS15, CD8A, MMD, PARP1, CHST11, ORAI2, NAA35, ABCE1, MICAL2, ZNF706, PFKL, IFNGR2, PRKCA, EPHA4, GRIA1, FOXN2, ATP13A3, ABHD17C,
FER, PDE11A, TAOK1, MINDY3, ZFC3H1, GABRA5, NFKBIZ, FBXW4, MMD2, MRPL53, SLC1A1, FGFR1OP2, CAMTA2, ZDHHC7, THPO, RMND5B, GNG10, OCIAD2, GNAQ, BCL9, MYO5B, CLSTN2, ALAS1, LCLAT1, DNAJA4,
PPM1E, OGFRL1, CERS1, MAS1, DARS1, EPHA7, DIO3, ADAM15, HABP2, UNC5A, CSNK1A1, CAMKK1, HTR3A, UBE2G2, GSE1, C2CD5, CDC26, U2AF2, TMEM167B, NPY2R, MAPK7, NGF, PPFIA2, TPM3, BRD9,
CD40, CRMP1, WBP11, SRPK1, SUSD6, CRIM1, ACSL4, ZNF182, MTMR1, SLC44A5, KCNQ2, ISCA1, MIMS2, IP6K1, CPOX, SLIT3, QTRT1, HARBI1, ALOX12B, TRPC4, AKT3, HNRNPAB, SLC9A4, DCTN2, CBL,
NFIB, RNFT2, CDH11, MBLAC2, TIPE3, PYGO1, TNFRSF25, BTBD9, ROCK1, PCGF6, NR3C2, HUNK, CHST2, MRPL30, CDC42SE2, KBTBD2, KCTD13, CPT1C, ZNF830, RIPOR1, TAB2, FAM220A, ST6GALNAC2, GMPPB, GALNT18,
MCUR1, PIK3R2, EPN2, MGAT4A, TLE1, GPKOW, TMEM8B, SCHIP1, GPT2, KBTBD7, ADORA1, THYN1, KCTD12, NARS2, ZHX3, EXOC6B, THBS3, ENSA, AGO1, AHDC1, TUBGCP2, AK5, IPMK, NSD3, ARPC2,
MRTFA, PLPPR4, FBXO34, KIFBP, PIP5K1A, TOR1A, DDN, MAPK8IP2, POLR2G, MTX1, WASF1, SRSF6, SND1, DSCAML1, ACVR1, RTP4, ADNP2, MFAP3, TSPAN13, DNAH9, DNAJB11, KCTD6, ADD1, GOLGA2, MPV17,
EGLN3, HEBP1, DHRS7B, ITGBL1, LAPTM5, KLHL2, COMMD1, GSPT1, TELO2, MCU, RECQL4, PLPBP, SF3B3, RNF167, ACAP2, RNF2, SKIC8, TCF4, RMC1, VPS35, SORT1, RPS6KB1, HIPK4, EXOC4, HDAC1,
NAT14, BCL11A, TBC1D1, LCT, AKAP13, NXT1, ISLR2, SLC50A1, LGI1, H2BC4, LRFN2, FBXW11, SKIC2, CRLF1, ESYT2, SENP3, CCNG2

Low expression (279):
TAS2R41, CCR6, LOC101929327, CD48, GPR153, MRGPRD, MEI1, KLHL25, LY96, SCGB3A2, RASA4, OGFOD3, PBK, STIL, TCF21, MYRF, CTNNA3, IMMP2L, MAPK12, FXYD4, ILDR1, FERMT3, SLC10A2, CCR2, SLC8A3,
PLD1, ARHGEF15, GIPC2, CCL1, TLR2, PEAR1, R3HDML, NOVA1, SESN3, SOX17, SLC12A3, GPR6, GSTCD, ZSCAN10, SLC22A2, UTS2, MZF1, CYP39A1, TAS2R46, NRG2, GRIA4, SLC12A1, ACSM4, MICAL3, GPR141,
DYNLT5, ETNPPL, KRT26, IQCF1, GPR119, GRIP2, CACNG4, RRM1, OAS2, KCNT1, POLK, CCNO, ZNF627, SLC45A2, LIPE, RINL, GPR139, LGR5, CACNA2D2, TMTC4, PACC1, WDFY4, MINAR1, PLCXD2, DNLZ,
TTC39A, CCR3, HIP1R, ABCC12, GBX2, ANKRD34C, GCNT2, SLCO1B3, PDE6D, APC2, BMX, BTC, HCAR2, MBD3L1, PADI4, CUX2, TINAG, CAMK2D, WHRN, LPIN1, BLVRA, MARVELD3, CRISP2, VWA5B2, SPP1,
SKAP1, HCRTR2, MYOT, ARRB1, LOC730159, ITGA10, MMP1, MBD5, MBOAT1, BRCA1, FBXO3, TIMM22, UNC45B, XIAP, SLC10A7, FKBP6, FHIT, GALNT12, RIPOR3, GNAT2, GPX5, DDHD1, LOC100505478, TMEM236, MAB21L1,
PMCH, OSER1, IRAK3, GOLT1A, ALMS1, SLC67A1, SPATS1, VWA8, ESYT1, PAIP2B, HHATL, SCAPER, HOXB13, SLC6A18, ZNF516, CPA6, LIMS1, PTF1A, BPI, CLDN7, LSM12, PBX3, ACLY, LRIG3, DCT,
CDH7, SAMD11, LLPH, CNTN5, FGF12, EVL, ZNF658, ZNF595, DSG3, UBD, KYAT1, MYO10, HLX, GMNN, FRS3, CSDC2, GRK5, HOXC6, GPR156, GK2, RASSF2, AANAT, BCL2, FIGLA, MACROH2A2,
DLST, SEPTIN10, DNMBP, LOC102723899, NCAPG2, SAMD3, CNGB3, GUSB, TUT4, FAM219B, TAPBP, NPHP3, ATOH1, TIGD4, EBF2, GABRR1, SLC5A12, NRL, HOXD10, AKAP12, DENND2C, ELMO1, AXDND1, GOLT1B, LOC81691,
ZNF385A, ZNF208, SLC40A1, RND1, RTL8B, RBMS1, ADCY10, PRUNE2, ADORA3, BHMT2, FIGN, LMAN1L, LYZL6, EPPIN-WFDC6, FAM209B, SPTLC2, ADAMTS5, PILRA, ZNRF1, PPP3R2, PAX3, IFT27, IL33R, FAM20C, HMGB4,
RCAN2, UGT2B17, ZSCAN29, ZNF598, MTHFD2L, VAT1L, KAT2B, PI4K2B, ZNF384, MYOM2, MAPK6, HSF4, SPINT4, TMEM39A, SAMD4A, PRPS1L1, S1PR2, COL16A1, TMEM41B, SPRYD7, TTF2, GTF2IRD1, ARID1A, PCSK7, APLN,
RIMOC1, PACSIN2, LSP1, RHAG, MYC, PHACTR4, ALS2CL, CIDEB, LANCL1, LRRC8A, ISL1, KIF5A, LFNG, C16orf95, POLD1, IRF7, NHERF2, SLC9B2, ZNF618, BPIFA1, PDGFRL, SCNN1G, PIGV, VPS37A, KCNH2,
NOC3L, PTH, RET, DNA2
